Relations of Homo sapiens FA2H in curated interaction databases, through Pathway Commons

FA2H interacts with AQP6 (IntAct/BioGRID) [PMID 32296183]; ARMC12 (IntAct/BioGRID) [PMID 32296183]; ASGR2 (IntAct/BioGRID) [PMID 32296183]; ATP1A3 (BioGRID) [PMID 33961781]; CD79A (IntAct/BioGRID) [PMID 32296183]; CREB3 (IntAct/BioGRID) [PMID 21516116, 31515488]; CREB3L1 (IntAct/BioGRID) [PMID 32296183]; DDX20 (BioGRID) [PMID 33961781]; DLG2 (IntAct/BioGRID) [PMID 32296183]; DYNC1H1 (IntAct) [PMID 32814053]; EBP (IntAct/BioGRID) [PMID 32296183]; ECPAS (BioGRID) [PMID 33961781]; ELOVL4 (IntAct/BioGRID) [PMID 32296183]; ERGIC3 (IntAct/BioGRID) [PMID 32296183]; ERLIN1 (IntAct/BioGRID) [PMID 25416956, 32296183]; FAM209A (IntAct/BioGRID) [PMID 32296183]; FCER1G (BioGRID) [PMID 32296183]; GEMIN4 (BioGRID) [PMID 33961781]; GPR152 (IntAct/BioGRID) [PMID 32296183]; GPR37 (IntAct/BioGRID) [PMID 28298427]; GPX8 (IntAct/BioGRID) [PMID 32296183]; H4C1 (BioGRID) [PMID 30804502]; H4C11 (BioGRID) [PMID 30804502]; H4C12 (BioGRID) [PMID 30804502]; H4C13 (BioGRID) [PMID 30804502].
FA2H interacts with H4C14 (BioGRID) [PMID 30804502]; H4C15 (BioGRID) [PMID 30804502]; H4C16 (BioGRID) [PMID 30804502]; H4C2 (BioGRID) [PMID 30804502]; H4C3 (BioGRID) [PMID 30804502]; H4C4 (BioGRID) [PMID 30804502]; H4C5 (BioGRID) [PMID 30804502]; H4C6 (BioGRID) [PMID 30804502]; H4C8 (BioGRID) [PMID 30804502]; H4C9 (BioGRID) [PMID 30804502]; KDELR1 (BioGRID) [PMID 33961781]; KLK6 (IntAct) [PMID 32814053]; LMNA (BioGRID) [PMID 24623722]; MARCHF8 (IntAct/BioGRID) [PMID 32296183]; MSR1 (IntAct/BioGRID) [PMID 32296183]; PEX12 (IntAct/BioGRID) [PMID 32296183]; PGAP4 (BioGRID) [PMID 33961781]; PGRMC2 (IntAct/BioGRID) [PMID 32296183]; RIC3 (IntAct/BioGRID) [PMID 32296183]; SEC63 (BioGRID) [PMID 33961781]; SGPL1 (IntAct/BioGRID) [PMID 32296183]; SLC10A1 (IntAct/BioGRID) [PMID 32296183]; SLC10A6 (IntAct/BioGRID) [PMID 32296183]; SYT2 (IntAct/BioGRID) [PMID 32296183]; TBRG4 (BioGRID) [PMID 33961781].
FA2H interacts with TCTN3 (IntAct/BioGRID) [PMID 26638075]; TLCD4 (IntAct/BioGRID) [PMID 32296183]; TMEM14B (IntAct/BioGRID) [PMID 32296183]; TMEM41A (IntAct/BioGRID) [PMID 32296183]; TMX2 (IntAct/BioGRID) [PMID 32296183]; TUBB8 (BioGRID) [PMID 33961781]; UBQLN4 (BioGRID/HPRD) [PMID 16713569].